autosomal recessive intellectual developmental disorder 38
Mus musculus, Alliance of Genome Resources disease annotations

An autosomal recessive intellectual developmental disorder that has material basis in homozygous mutation in the HERC2 gene on chromosome 15q13.

Identifier: DOID:0081203
Synonyms: developmental delay with autism spectrum disorder and gait instability; mental retardation, autosomal recessive 38; MRT38
Parent terms: is a autosomal recessive intellectual developmental disorder
Evidence codes: IEA electronic annotation

Associated genes (1):
- Herc2 (HECT and RLD domain containing E3 ubiquitin protein ligase 2): implicated via orthology, IEA based on HERC2 (Hsa)
